Organism: Homo sapiens
Source: ChEA3 tissue library, brain
Content: genes co-expressed with the factor in samples of this tissue

Co-expressed genes (300):
PTBP1, ATXN2L, YBX1, FUS, MARCKSL1, OR5M11, RP11-512G4.1, TRIM64C, HNRNPUL1, KHSRP, CFL1, ILF3, U2AF2, FZD10, CT83, UROC1, DVL2, ACTRT1, RPL14, FBL, PCBP2, RPSA, RPL6, RPL30, RPS17,
HNRNPA3, PPDPF, EEF2, GNB2, SNRPA, RALY, MACROH2A1, RPL28, HNRNPAB, HNRNPM, FSCN1, TRIM28, RPL11, SMG9, SMARCD1, H1-10, TCF3, PRMT1, RPL18, RPS2, EIF4A1, MIDN, PABPC1, SZRD1, KDELR1,
RPL37, PPP4C, RPL24, NACA, NOP53, PBX2, SRRM2, TRIM63, NR2F2, RPL19, CTB-63M22.1, RPS13, RPL4, RCN1, AC007387.2, CSNK1E, PCBP1, LIMD2, NUCLEOLIN, RPS16, TKT, UBE2I, IGDCC3, BTF3, RPL27,
RANBP1, HMGB1P31, RPL35, LMNB2, PPP1R14B, SF3A1, RPL10A, RPS29, RPS21, SLC25A6, MTA1, SCRIB, RP11-621K7.1, PABPN1, CLTA, RPL22, RPS10, MDK, GANAB, RP11-457K10.2, ISYNA1, LOC102724594, HCFC1, SDF4, CDK16,
PLXNB2, AC090498.1, ODC1, FASN, RPL32, RP11-864N7.2, EWSR1, LSM4, DAP, MACROH2A2, RPS6, RPL18A, UBA52, RPL17, RPL8, RP11-36C20.1, AC016739.2, DAZAP1, RPS12P5, CD276, SF1, NOTCH3, RPS5, AC010970.2, KARS1P1,
H3-3A, LMNB1, HNRNPD, RPL13, MIF, TTYH3, RPS4X, SEPTIN9, RPL7A, DPYSL5, RP11-452G18.2, RP11-691N7.6, RPS26, PHB2, HGFAC, FAM110A, CTDNEP1, NDUFS6, DOT1L, SF3A2, FOXP4, SRSF9, RPL12, VANGL2, RPS23,
HMGA1, PFN1, RPL35A, CBX1, IGF2BP1, ZNF90, RPS27, RP11-56B16.1, RPS7, BRI3, WASH6P, COTL1, YIPF2, RPL36, FGFBP3, CAPZB, TYMS, SLC25A3, ZFP36L1, RPL10, PRELID1, NLGN2, RPS8, HMGN1, KHDRBS1,
RPL26, FAU, FBRS, REPIN1, C1QBP, RPL31, ADAMTS7, RP11-314A20.1, TSPAN18, PLEKHG2, HNRNPA1, PIGL, SF3B4, LZTS2, WIZ, NR2F1, FADS2, RPL13A, TMA7, SERBP1, AC006386.1, AC012005.1, HES4, RPS25, RPLP2,
SPRING1, GYPC, LRRC3C, GATAD2A, GNAI2, BOC, EIF3F, RBPMS2, BAGE5, RPS15, PDAP1, CD24, LLGL1, PRDX4, BAG6, RPL12P38, CPSF7, RP11-445O16.2, PTOV1, FZD2, SEC61B, CHD4, SURF4, IGF2BP2, SOX3,
KB-1572G7.5, SMO, AC012314.1, AC012314.2, AC012314.3, AC012314.4, AC012314.5, AC012314.6, SLC2A4RG, PRR14, ATF4, RPL27A, RPL38, SELENOH, ATP5F1AP2, RPS20, RPS24, SBK1, HNRNPH3, IDH2, TMEM98, KDM6B, RPL5P29, EIF5A, CIRBP,
TPM4, ANP32B, BRD2, CENPV, ACTG1, DCAF15, ELAVL1, ARHGAP33, SMPD4, SMARCA4, NECTIN2, NME4, RP11-57A19.4, MGAT4B, P4HB, PRPF19, PXDN, B4GALNT4, RCC2, PTMS, NME2, SERF2, GATC, TTYH1, PRKCSH,
EEF1A1, SIGMAR1, AGRN, NES, RP11-302I18.1, RAD9A, RP11-234N17.1, RPL36AP48, CORO1B, CYB5R3, TRIR, WDR5, MRPL12, PCGF2, DLGAP4, URM1, SAFB, POLR2A, EIF4EBP1, PHB1P15, RGMA, AKT1, PLEKHO1, RPL5P3, ZNF219

Transcription factor: ZNF384 (zinc finger protein 384)
